DisGeNET Gene-Disease Associations
Organism: Homo sapiens
Source: Harmonizome
Gene-disease associations sourced from curated repositories, GWAS catalogues, animal models and the scientific literature

## Facial Neuritis
Genes: BNIP3

## Follicular T-Cell Lymphoma
Genes: MME, TNFRSF8

## Belpharocheilodontic Syndrome
Genes: CDH1, CTNND1

## Subcortical Dementia
A particular type of dementia characterized by a pattern of mental defects consisting prominently of forgetfulness, slowness of thought processes, and personality or mood change. (Human Phenotype Ontology, HP_0007123)
Genes: FTL, NOTCH3, PSEN1

## Piebaldism With Sensorineural Deafness
Genes: KIT

## Dimethylglycine Dehydrogenase Deficiency
Dimethylglycine dehydrogenase deficiency is an extremely rare autosomal recessive glycine metabolism disorder characterized clinically in the single reported case to date by muscle fatigue and a fish-like odor. (Orphanet Rare Disease Ontology, Orphanet_243343)
Genes: DMGDH

## Cerebral Volume Loss
Genes: IARS2, PARS2, RARS2

## Hereditary Vascular Fragility
Genes: P2RY12

## Demyelinating Sensory Neuropathy
Genes: POLR2F, SOX10

## Idiopathic Partial Epilepsy
Genes: CHRNA4, LGI1

## Short Segment Hirschsprung'S Disease
Genes: ACHE, CALB2, EDNRB, RET, VCL

## Degenerative Vitreoretinopathy
Genes: COL9A1, ERBB3

## Secondary Malignant Neoplasm Of Rectum
Genes: CEACAM5, FLT1, PIK3CA, TUBB3

## Gastrointestinal Hamartomatous Polyps
Genes: PTEN, SMAD4, STK11, TP53

## Gastrointestinal Perforation
Genes: MT-CO2, EGFR, IL6, PTGS2, TNXB

## Familial Vascular Leukoencephalopathy
Genes: COL4A1

## Supranuclear Paralysis
Genes: MAPT

## Ischemic Foot
Genes: SLC9A6

## Central Nervous System Melanocytic Neoplasm
Genes: CDKN2A

## Adnexal Lesion
Genes: KNTC1

## Adult Sandhoff Disease
Genes: HEXB, OGA

## Bile Acid Coa Ligase Deficiency And Defective Amidation
Genes: SLC27A5

## Hypoglossal Nerve Palsy
Genes: PKD1, PRKD1

## Acquired Antithrombin Iii Deficiency
Genes: SERPINC1

## Gastrointestinal Allergy
Genes: IL33, TSLP

## Alpha-Ketoglutarate Dehydrogenase Deficiency
Genes: DLD, FGFR1, OGDH, SMARCB1

## Malpuech Facial Clefting Syndrome
Genes: COLEC10, COLEC11, MASP1

## Unilateral Inguinal Hernia Nos
Genes: ARSA

## Plexopathy
Genes: ACR

## Ovarian Germ Cell Tumor
Genes: BCL2, BRCA2, KIT, PTEN, TP53

